Disease: drug allergy
Species: Rattus norvegicus
Database: Rat Genome Database disease ontology annotations
Description: An allergic disease that is triggered by a drug.
Identifier: DOID:0060500
Synonyms: Drug Allergies; Drug Hypersensitivities; Drug Hypersensitivity
Parent terms: is a allergic disease; is a Drug-Related Side Effects and Adverse Reactions
Child terms with annotated genes: aspirin allergy (1); poor metabolism of thiopurines (2); aspirin-induced respiratory disease (27); Drug Eruptions (77)
Evidence codes: ISO sequence orthology

Genes annotated directly (40):
- Hspa1l (heat shock protein family A (Hsp70) member 1 like): ISO from CTD PMID:16538175
- Dyrk1a (dual specificity tyrosine phosphorylation regulated kinase 1A): ISO from ClinVar PMID:25741868
- Mln (motilin): ISO from CTD PMID:16538176
- Il13 (interleukin 13): ISO from CTD PMID:20485159
- Tac1 (tachykinin, precursor 1): ISO from CTD PMID:21233199
- Faslg (Fas ligand): ISO from CTD PMID:19706026
- Postn (periostin): ISO from CTD PMID:18391768
- Abcc2 (ATP binding cassette subfamily C member 2): ISO from CTD PMID:20216337
- Ccl24 (C-C motif chemokine ligand 24): ISO from CTD PMID:14616128
- Il2 (interleukin 2): ISO PMID:1549655
- Ltc4s (leukotriene C4 synthase): ISO from CTD PMID:16433794
- Ptger3 (prostaglandin E receptor 3): ISO from CTD PMID:20587336
- Fcer1g (Fc epsilon receptor Ig): ISO from CTD PMID:18534082
- Hivep2 (HIVEP zinc finger 2): ISO from ClinVar PMID:28492532
- Tnfrsf10b (TNF receptor superfamily member 10b): ISO from CTD PMID:19652058
- Gstt1 (glutathione S-transferase theta 1): susceptibility, ISO PMID:11007341
- Nat2 (N-acetyltransferase 2): ISO from CTD PMID:20485159
- Gstp1 (glutathione S-transferase pi 1): ISO from CTD PMID:20485159 | susceptibility, ISO PMID:16297214
- Grin2b (glutamate ionotropic receptor NMDA type subunit 2B): ISO from ClinVar PMID:25741868
- Il10 (interleukin 10): ISO from CTD PMID:19222424
- Cysltr2 (cysteinyl leukotriene receptor 2): ISO from CTD PMID:15970796
- Adora2a (adenosine A2a receptor): ISO from CTD PMID:19019667
- Ptgs1 (prostaglandin-endoperoxide synthase 1): ISO from CTD PMID:17508966
- Gzmb (granzyme B): ISO from CTD PMID:19706026
- Hspa1b (heat shock protein family A (Hsp70) member 1B): ISO from CTD PMID:16538175
- Tnf (tumor necrosis factor): ISO from CTD PMID:11294926
- Cysltr1 (cysteinyl leukotriene receptor 1): ISO from CTD PMID:16630147
- Ace (angiotensin I converting enzyme): ISO from CTD PMID:18727619
- Il4 (interleukin 4): ISO from CTD PMID:15867870
- Scn2a (sodium voltage-gated channel alpha subunit 2): ISO from ClinVar PMID:18414213
- Ccl11 (C-C motif chemokine ligand 11): ISO from CTD PMID:14616128
- RT1-Db1 (RT1 class II, locus Db1): ISO from CTD PMID:20485159
- Hnmt (histamine N-methyltransferase): ISO from CTD PMID:20485159
- Il4r (interleukin 4 receptor): ISO from CTD PMID:20485159
- Gstm1 (glutathione S-transferase mu 1): ISO from CTD PMID:20485159 | susceptibility, ISO PMID:11007341
- Tbxas1 (thromboxane A synthase 1): ISO from CTD PMID:21449675
- Ms4a2 (membrane spanning 4-domains A2): ISO from CTD PMID:16839402
- Fcer1a (Fc epsilon receptor Ia): ISO from CTD PMID:17125826
- Nlrp3 (NLR family, pyrin domain containing 3): ISO from CTD PMID:19767079
- Adora1 (adenosine A1 receptor): ISO from CTD PMID:19019667

Further genes annotated to more specific terms (84):
Alb, Alox5, Apcs, Apoa1, Apoc2, Apoc3, Bdnf, C1qa, C1qb, C1qc, C3, C4b, Cacng6, Cav1, Ccr3, Celf2, Cfb, Cfhr1, Cfp, Clu, Cops5, Crp, Csf3, Ctnnb1, Cul1,
Cul4a, Cyp1a1, Cyp2c6, Cyp2e1, Derl1, Elmo1, Ep300, Fancc, Fbxo6, Hspa1a, Ifng, Il17a, Il18, Il1b, Il1rn, Kdr, Kng1, Lbp, Lrg1, Lta, Mif, Mir18a, Mpo, Mthfr, Nedd4,
Nfkbiz, Nos2, Nucb1, Nudt15, Orm1, Parp1, Pml, Pros1, Psmb8, Psmc5, Ptgdr2, Ptger2, Ptger4, Ptgir, Ptgis, Ptgs2, Rb1, Rbx1, Rela, RT1-Ba, RT1-Bb, RT1-CE13, RT1-CE16, RT1-Hb-ps1, Spink5,
Tap2, Tbx21, Tbxa2r, Tnfrsf13b, Tpmt, Ttr, Vcp, Vdr, Vwf
